# TG(18:1(9Z)/22:5(7Z,10Z,13Z,16Z,19Z)/22:2(13Z,16Z))

Organism: Homo sapiens
Source: Harmonizome dataset HMDB Metabolites of Enzymes
Set type: metabolite
Association: protein-metabolite associations by manual literature curation
Measurement: association by literature curation

Genes (34):
- APOA1 (apolipoprotein A1)
- APOA4 (apolipoprotein A4)
- APOA5 (apolipoprotein A5)
- APOB (apolipoprotein B)
- APOC3 (apolipoprotein C3)
- APOE (apolipoprotein E)
- CD36 (CD36 molecule (CD36 blood group))
- CEL (carboxyl ester lipase)
- CES1 (carboxylesterase 1)
- CETP (cholesteryl ester transfer protein)
- CPT1A (carnitine palmitoyltransferase 1A)
- CPT1B (carnitine palmitoyltransferase 1B)
- CPT2 (carnitine palmitoyltransferase 2)
- DGAT1 (diacylglycerol O-acyltransferase 1)
- DGAT2 (diacylglycerol O-acyltransferase 2)
- LIPA (lipase A, lysosomal acid type)
- LIPC (lipase C, hepatic type)
- LIPE (lipase E, hormone sensitive type)
- LIPF (lipase F, gastric type)
- LIPG (lipase G, endothelial type)
- LPL (lipoprotein lipase)
- MGLL (monoglyceride lipase)
- MOGAT1 (monoacylglycerol O-acyltransferase 1)
- MOGAT2 (monoacylglycerol O-acyltransferase 2)
- MOGAT3 (monoacylglycerol O-acyltransferase 3)
- MTTP (microsomal triglyceride transfer protein)
- P4HB (prolyl 4-hydroxylase subunit beta)
- PLB1 (phospholipase B1)
- PNLIP (pancreatic lipase)
- PNLIPRP1 (pancreatic lipase related protein 1)
- PNLIPRP2 (pancreatic lipase related protein 2 (gene/pseudogene))
- PNPLA3 (patatin like domain 3, 1-acylglycerol-3-phosphate O-acyltransferase)
- PNPLA4 (patatin like domain 4, phospholipase and triacylglycerol lipase)
- SLC27A1 (solute carrier family 27 member 1)

Link: http://www.hmdb.ca/metabolites/HMDB50251
